Organism: Caenorhabditis elegans
Source: WormEnrichr library Coexpression Predicted GO Molecular Function 2018
Set type: genes predicted for the term from their co-expression with genes already linked to it

Genes (131):
- aakb-1 (5'-AMP-activated protein kinase subunit beta-1)
- aex-3 (MAP kinase-activating death domain protein)
- alg-1 (Protein argonaute-1)
- aqp-2 (Aquaporin-9)
- asd-2 (K Homology domain-containing protein;RNA-binding protein asd-2)
- atf-2 (Transcription factor atf-2)
- atf-6 (Transcription factor atf-6 homolog)
- atgp-1 (Aamy domain-containing protein;alpha-glucosidase)
- B0198.3 (Protein kinase domain-containing protein)
- C17H11.6 (RBR-type E3 ubiquitin transferase)
- ceh-48 (One cut domain family member)
- cest-17 (Carboxylic ester hydrolase)
- cfi-1 (AT-rich interactive domain-containing protein cfi-1)
- chw-1 (CHp/Wrch Rho-like protein homolog)
- cnb-1 (EF-hand domain-containing protein;Protein phosphatase 2B regulatory subunit cnb-1)
- cpna-5 (Copine family protein 5)
- cst-1 (Serine/threonine-protein kinase cst-1 37kDa subunit)
- cwn-1 (Protein Wnt-1)
- cwn-2 (Protein Wnt-2)
- daf-19 (RFX-like transcription factor daf-19)
- dep-1 (Receptor-type tyrosine-protein phosphatase dep-1)
- dhs-29 (NADP-retinol dehydrogenase)
- dlg-1 (Disks large homolog 1)
- dlk-1 (Mitogen-activated protein kinase kinase kinase dlk-1)
- dnbp-1 (SH3 domain-containing GRB2-like protein;SH3 domain-containing protein)
- dsh-1 (DiSHevelled related)
- ebax-1 (SWIM-type domain-containing protein)
- efn-2 (Ephrin RBD domain-containing protein)
- egl-15 (Myoblast growth factor receptor egl-15;receptor protein-tyrosine kinase)
- egl-19 (Voltage-dependent L-type calcium channel subunit alpha)
- egl-30 (Guanine nucleotide-binding protein subunit alpha)
- egl-44 (TEA domain-containing protein;Transcription enhancer factor-like protein egl-44)
- egl-46 (Transcription factor egl-46)
- egl-5 (Homeobox protein egl-5)
- elt-3 (Transcription factor elt-3)
- eps-8 (SAM domain-containing protein;SH3 domain-containing protein)
- exc-7 (RRM domain-containing protein)
- F14B4.1 (EGF-like domain-containing protein)
- F43B10.1 (EF-hand domain-containing protein)
- F47G4.4 (WD_REPEATS_REGION domain-containing protein)
- fut-8 (Alpha-(1,6)-fucosyltransferase)
- gid-2 (RING-Gid-type domain-containing protein)
- grdn-1 (Girdin homolog)
- hbl-1 (C2H2-type domain-containing protein;Hunchback-like protein)
- hda-4 (Histone deacetylase 4)
- hif-1 (Hypoxia-inducible factor 1;PAS domain-containing protein)
- his-71 (Histone H3.3 type 1)
- inx-1 (Innexin)
- inx-12 (Innexin-12)
- inx-13 (Innexin)
- inx-5 (Innexin-5)
- jmjd-3.1 (JmjC domain-containing protein;Lysine-specific demethylase jmjd-3.1)
- kgb-1 (GLH-binding kinase 1)
- kin-2 (cAMP-dependent protein kinase regulatory subunit)
- kin-20 (Casein kinase I isoform delta)
- kin-29 (Serine/threonine-protein kinase kin-29)
- klc-2 (Kinesin light chain)
- klp-11 (Kinesin-like protein)
- klp-3 (Kinesin-like protein;Kinesin-like protein klp-3)
- kpc-1 (Furin-like protease kpc-1)
- ldb-1 (LIM domain-binding protein 1;LIM interaction domain-containing protein)
- let-60 (Ras protein let-60)
- lin-1 (ETS domain-containing protein)
- lin-10 (Protein lin-10)
- lin-14 (Protein lin-14)
- lin-17 (Frizzled-4)
- madd-2 (E3 ubiquitin-protein ligase TRIM9)
- mec-8 (RRM domain-containing protein)
- mig-10 (Abnormal cell migration protein 10)
- mig-15 (Serine/threonine-protein kinase mig-15)
- mrp-1 (ABC-type glutathione-S-conjugate transporter)
- myrf-2 (Myelin regulatory factor homolog 2, N-terminal)
- nab-1 (Neurabin-1)
- nhr-25 (Nuclear hormone receptor family member nhr-25)
- nhr-3 (Nuclear hormone receptor family member nhr-3)
- nhr-43 (Nuclear hormone receptor family member nhr-43)
- nsy-1 (Mitogen-activated protein kinase kinase kinase nsy-1;mitogen-activated protein kinase kinase kinase)
- nsy-4 (Clc-like protein)
- osg-1 (Rho guanine nucleotide exchange factor osg-1)
- pan-1 (P-granule-associated novel protein 1)
- pat-4 (Integrin-linked protein kinase homolog pat-4)
- pat-9 (C2H2-type domain-containing protein;Zinc finger protein pat-9)
- peb-1 (FLYWCH-type zinc finger-containing protein peb-1)
- pha-4 (Defective pharyngeal development protein 4)
- pitp-1 (DDHD domain-containing protein)
- pmk-3 (Mitogen-activated protein kinase pmk-3;mitogen-activated protein kinase)
- pptr-1 (Serine/threonine-protein phosphatase 2A regulatory subunit pptr-1)
- pros-1 (Homeobox protein prospero homolog 1)
- ptp-3 (Tyrosine-protein phosphatase Lar-like;protein-tyrosine-phosphatase)
- ptrn-1 (Patronin (microtubule-binding protein) homolog)
- puf-9 (PUM-HD domain-containing protein)
- rei-2 (Guanine nucleotide exchange factor rei-2)
- rgl-1 (Ral guanine nucleotide dissociation stimulator-like 1)
- rhgf-2 (DH domain-containing protein)
- rho-1 (Ras-like GTP-binding protein rhoA)
- rrc-1 (GTPase-activating protein rrc-1)
- sek-1 (Dual specificity mitogen-activated protein kinase kinase sek-1)
- sem-4 (Spalt-like protein sem-4)
- set-30 (MYND-type domain-containing protein)
- slo-1 (BK channel;Calcium-activated potassium channel slo-1)
- sma-9 (Transcription factor sma-9)
- snf-1 (Sodium: Neurotransmitter symporter Family)
- soc-2 (Leucine-rich repeat protein soc-2)
- sup-12 (RRM domain-containing protein)
- syd-1 (Rho GTPase-activating protein syd-1)
- syd-2 (Liprin-alpha)
- syd-9 (Zinc finger protein syd-9)
- syg-2 (Nephrin;Synaptogenesis protein syg-2)
- sym-2 (RNA-binding protein sym-2;RRM domain-containing protein)
- T04B8.5 (Solute carrier family 12 member 9)
- tag-196 (Cathepsin F)
- tag-343 (RNA polymerase II-associated factor 1 homolog)
- tax-6 (Serine/threonine-protein phosphatase 2B catalytic subunit)
- tmc-2 (TMC domain-containing protein;Transmembrane channel-like protein 2)
- tpa-1 (Protein kinase C-like 1)
- tsp-14 (Tetraspanin-14)
- ttx-1 (Homeobox protein ttx-1)
- ttyh-1 (Protein tweety homolog 1)
- unc-115 (Actin-binding lim zn-finger protein limatin involved in axon guidance)
- unc-36 (Voltage-dependent calcium channel unc-36)
- unc-43 (Calcium/calmodulin-dependent protein kinase II association-domain domain-containing protein;Calcium/calmodulin-dependent protein kinase type II)
- unc-5 (Netrin receptor unc-5)
- unc-51 (Serine/threonine-protein kinase unc-51)
- unc-53 (Adapter protein unc-53;Calponin-homology (CH) domain-containing protein)
- unc-73 (CRAL-TRIO domain-containing protein;DH domain-containing protein;Rho guanine nucleotide exchange factor 26;Triple functional domain protein)
- unc-82 (Protein kinase domain-containing protein)
- unc-97 (LIM domain-containing protein unc-97)
- Y67D8C.9 (Aminopeptidase)
- ZC190.4 (SAM domain-containing protein)
- zfh-2 (Zinc Finger and Homeobox;Zinc finger homeobox protein 4;Zinc finger protein)
- zfp-1 (Zinc finger protein zfp-1)

Gene list: enhancer binding (GO:0035326)
